Stem cell, Upper hair follicle
Mus musculus, CellMarker 2.0

Cell Ontology: CL:0000034
Papers: Troy/Tnfrsf19 marks epidermal cells that govern interfollicular epidermal renewal and cornification. Stem cell reports 2021 (PMID 34358453)
Tissue: Upper hair follicle
Condition: normal

Marker genes (4):
- Lgr6 (leucine-rich repeat-containing G protein-coupled receptor 6): experiment (PMID 34358453)
- Plet1 (placenta expressed transcript 1): experiment (PMID 34358453)
- Lrig1 (leucine-rich repeats and immunoglobulin-like domains 1): experiment (PMID 34358453)
- Gli1 (GLI-Kruppel family member GLI1): experiment (PMID 34358453)
